T cell, Meninge
Mus musculus, CellMarker 2.0

Cell Ontology: CL:0000084
Papers: Single-cell atlas reveals meningeal leukocyte heterogeneity in the developing mouse brain. Genes & development 2021 (PMID 34301765)
Tissue: Meninge
Condition: normal

Marker genes (9):
- Cd3d (CD3 antigen, delta polypeptide): experiment (PMID 34301765)
- Cd3e (CD3 antigen, epsilon polypeptide): experiment (PMID 34301765)
- Cd3g (CD3 antigen, gamma polypeptide): experiment (PMID 34301765)
- Llb: experiment (PMID 34301765)
- Ms4a4b (membrane-spanning 4-domains, subfamily A, member 4B): experiment (PMID 34301765)
- Ptprcap (protein tyrosine phosphatase receptor type C polypeptide-associated protein): experiment (PMID 34301765)
- Scart1 (scavenger receptor family member expressed on T cells 1): reported as Cd163l1; experiment (PMID 34301765)
- Thy1 (thymus cell antigen 1, theta): experiment (PMID 34301765)
- Tmsb10 (thymosin beta 10): experiment (PMID 34301765)
